Organism: Homo sapiens
Source: Harmonizome dataset HMDB Metabolites of Enzymes
Set type: metabolite
Association: protein-metabolite associations by manual literature curation
Measurement: association by literature curation

Genes (34):
CPT1A, APOC3, LIPE, APOE, CPT2, MOGAT1, PLB1, MGLL, CPT1B, LIPC, DGAT2, PNLIPRP1, CETP, DGAT1, CEL, MTTP, APOB, LIPG, LIPA, APOA4, PNLIPRP2, P4HB, PNPLA3, LIPF, SLC27A1,
LPL, PNPLA4, MOGAT2, CES1, PNLIP, CD36, APOA5, MOGAT3, APOA1

Set: TG(20:0/16:0/20:2n6)
Link: http://www.hmdb.ca/metabolites/HMDB45542
